# CHEMBL1269786

Organism: Homo sapiens
Source: DSigDB
Evidence: Therapeutic Target Database

Inhibitor (4):
GABRA2 GABRA3 GABRA5 GABRG2
